Organism: Saccharomyces cerevisiae
Source: TFLink, small-scale evidence (part 4 of 4)

Targets, continued:
- CBR1: array technology/partial DNA sequence identification by hybridization,experimental interaction detection [Yeastract]; PMID 21931558, 18627600, 24170807
- TOM40: array technology/partial DNA sequence identification by hybridization,experimental interaction detection [Yeastract]; PMID 21931558, 18627600, 24170807
- VAS1 (valine--tRNA ligase): array technology/partial DNA sequence identification by hybridization,experimental interaction detection [Yeastract]; PMID 21931558, 18627600, 24170807
- PTA1: array technology/partial DNA sequence identification by hybridization,experimental interaction detection [Yeastract]; PMID 21931558, 18627600, 24170807
- YNK1: array technology/partial DNA sequence identification by hybridization,experimental interaction detection [Yeastract]; PMID 21931558, 18627600, 24170807
- YHC1: array technology/partial DNA sequence identification by hybridization,experimental interaction detection [Yeastract]; PMID 21931558, 18627600, 24170807
- UTP8: array technology/partial DNA sequence identification by hybridization,experimental interaction detection [Yeastract]; PMID 21931558, 18627600, 24170807
- YCK3: array technology/partial DNA sequence identification by hybridization,experimental interaction detection [Yeastract]; PMID 21931558, 18627600, 24170807
- CPR5: array technology/partial DNA sequence identification by hybridization,experimental interaction detection [Yeastract]; PMID 21931558, 18627600, 24170807
- CDS1: array technology/partial DNA sequence identification by hybridization,experimental interaction detection [Yeastract]; PMID 21931558, 18627600, 24170807
- GNA1: array technology/partial DNA sequence identification by hybridization,experimental interaction detection [Yeastract]; PMID 21931558, 18627600, 24170807
- GCD2: array technology/partial DNA sequence identification by hybridization,experimental interaction detection [Yeastract]; PMID 21931558, 18627600, 24170807
- RPN12: array technology/partial DNA sequence identification by hybridization,northern blot [Yeastract]; PMID 14993204, 20385592, 18627600, 24170807
- NAT2: array technology/partial DNA sequence identification by hybridization,experimental interaction detection [Yeastract]; PMID 21931558, 18627600, 24170807
- MRE11: quantitative reverse transcription pcr [Yeastract]; PMID 20376190, 24170807
- SRP40: array technology/partial DNA sequence identification by hybridization,experimental interaction detection [Yeastract]; PMID 21931558, 18627600, 24170807
- BNI5: experimental interaction detection [Yeastract]; PMID 21931558, 24170807
- ERB1: array technology/partial DNA sequence identification by hybridization,experimental interaction detection [Yeastract]; PMID 21931558, 18627600, 24170807
- UBA2: array technology/partial DNA sequence identification by hybridization,experimental interaction detection [Yeastract]; PMID 21931558, 18627600, 24170807
- YET1: array technology/partial DNA sequence identification by hybridization,experimental interaction detection [Yeastract]; PMID 21931558, 18627600, 24170807
- YKU70: array technology/partial DNA sequence identification by hybridization,quantitative reverse transcription pcr [Yeastract]; PMID 20376190, 18627600, 24170807
- PEX30: array technology/partial DNA sequence identification by hybridization,experimental interaction detection [Yeastract]; PMID 21931558, 18627600, 24170807
- TGL4: array technology/partial DNA sequence identification by hybridization,experimental interaction detection [Yeastract]; PMID 21931558, 15575969, 18627600, 24170807
- RFA1: array technology/partial DNA sequence identification by hybridization,experimental interaction detection [Yeastract]; PMID 21931558, 18627600, 24170807
- LAT1: array technology/partial DNA sequence identification by hybridization,experimental interaction detection [Yeastract]; PMID 21931558, 18627600, 24170807
- RPN11 (proteasome regulatory particle lid subunit RPN11): array technology/partial DNA sequence identification by hybridization,chromatin immunoprecipitation array,quantitative reverse transcription pcr,reverse transcription pcr [Yeastract]; PMID 29087456, 15343339, 20385592, 18627600, 24170807, 21931558 and 1 more
- PST1: array technology/partial DNA sequence identification by hybridization,experimental interaction detection [Yeastract]; PMID 21931558, 20385592, 18627600, 24170807
- YPT6: array technology/partial DNA sequence identification by hybridization,experimental interaction detection [Yeastract]; PMID 21931558, 18627600, 24170807
- KEX1 (serine-type carboxypeptidase): array technology/partial DNA sequence identification by hybridization,experimental interaction detection [Yeastract]; PMID 21931558, 18627600, 24170807
- LCB2: array technology/partial DNA sequence identification by hybridization,experimental interaction detection [Yeastract]; PMID 21931558, 18627600, 24170807
- URB2: array technology/partial DNA sequence identification by hybridization,experimental interaction detection [Yeastract]; PMID 21931558, 18627600, 24170807
- REG1: array technology/partial DNA sequence identification by hybridization,chromatin immunoprecipitation array,experimental interaction detection [Yeastract]; PMID 21931558, 15575969, 24170807, 16709784
- NCL1: array technology/partial DNA sequence identification by hybridization,experimental interaction detection [Yeastract]; PMID 21931558, 18627600, 24170807
- AHA1: array technology/partial DNA sequence identification by hybridization,experimental interaction detection [Yeastract]; PMID 21931558, 18627600, 24170807
- CCT6: array technology/partial DNA sequence identification by hybridization,experimental interaction detection [Yeastract]; PMID 21931558, 18627600, 24170807
- GCN1: array technology/partial DNA sequence identification by hybridization,chromatin immunoprecipitation array,experimental interaction detection [Yeastract]; PMID 21931558, 15343339, 18627600, 24170807
- RTS1: array technology/partial DNA sequence identification by hybridization,experimental interaction detection [Yeastract]; PMID 21931558, 18627600, 24170807
- PYC2: array technology/partial DNA sequence identification by hybridization,experimental interaction detection [Yeastract]; PMID 21931558, 18627600, 24170807
- CTR86: array technology/partial DNA sequence identification by hybridization,experimental interaction detection [Yeastract]; PMID 21931558, 18627600, 24170807
- YGP1: array technology/partial DNA sequence identification by hybridization,experimental interaction detection [Yeastract]; PMID 21931558, 20385592, 18627600, 24170807
- PPZ2: array technology/partial DNA sequence identification by hybridization,experimental interaction detection [Yeastract]; PMID 21931558, 18627600, 24170807
- NPP1: array technology/partial DNA sequence identification by hybridization,experimental interaction detection [Yeastract]; PMID 21931558, 18627600, 24170807
- GSP2 (Ran GTPase GSP2): array technology/partial DNA sequence identification by hybridization,experimental interaction detection [Yeastract]; PMID 21931558, 18627600, 24170807
- KRI1: array technology/partial DNA sequence identification by hybridization,experimental interaction detection [Yeastract]; PMID 21931558, 18627600, 24170807
- TDH2 (glyceraldehyde-3-phosphate dehydrogenase (phosphorylating) TDH2): array technology/partial DNA sequence identification by hybridization,experimental interaction detection [Yeastract]; PMID 21931558, 18627600, 24170807
- NAB2: array technology/partial DNA sequence identification by hybridization,chromatin immunoprecipitation array,experimental interaction detection [Yeastract]; PMID 21931558, 15343339, 18627600, 24170807
- PRE3: array technology/partial DNA sequence identification by hybridization,chromatin immunoprecipitation array,northern blot [Yeastract]; PMID 15343339, 20385592, 18627600, 23697803, 24170807
- SWC5: array technology/partial DNA sequence identification by hybridization,quantitative reverse transcription pcr [Yeastract]; PMID 20376190, 20385592, 18627600, 24170807
- MAG1: array technology/partial DNA sequence identification by hybridization,chromatin immunoprecipitation array,northern blot,quantitative reverse transcription pcr,tag visualisation by enzyme assay [Yeastract]; PMID 15343339, 20385592, 18627600, 15452273, 11027285, 24170807 and 1 more
- GIP4: array technology/partial DNA sequence identification by hybridization,experimental interaction detection [Yeastract]; PMID 21931558, 15575969, 18627600, 24170807
- XRN1: array technology/partial DNA sequence identification by hybridization,chromatin immunoprecipitation array,experimental interaction detection [Yeastract]; PMID 21931558, 15343339, 18627600, 24170807
- BFR1: array technology/partial DNA sequence identification by hybridization,experimental interaction detection [Yeastract]; PMID 21931558, 18627600, 24170807
- UGP1 (UTP glucose-1-phosphate uridylyltransferase): array technology/partial DNA sequence identification by hybridization,experimental interaction detection [Yeastract]; PMID 21931558, 15575969, 18627600, 24170807
- AVT3: array technology/partial DNA sequence identification by hybridization,experimental interaction detection [Yeastract]; PMID 21931558, 20385592, 18627600, 24170807
- PUT2: array technology/partial DNA sequence identification by hybridization,experimental interaction detection [Yeastract]; PMID 20385592, 18627600, 24170807, 21931558, 15575969
- DAK1: array technology/partial DNA sequence identification by hybridization,experimental interaction detection [Yeastract]; PMID 21931558, 18627600, 24170807
- TPS3: array technology/partial DNA sequence identification by hybridization,experimental interaction detection [Yeastract]; PMID 21931558, 18627600, 24170807
- RAV1: array technology/partial DNA sequence identification by hybridization,experimental interaction detection [Yeastract]; PMID 21931558, 15575969, 18627600, 24170807
- SOD1 (superoxide dismutase SOD1): array technology/partial DNA sequence identification by hybridization,experimental interaction detection [Yeastract]; PMID 21931558, 18627600, 24170807
- COX15: array technology/partial DNA sequence identification by hybridization,experimental interaction detection [Yeastract]; PMID 21931558, 18627600, 24170807
- FRS1: array technology/partial DNA sequence identification by hybridization,experimental interaction detection [Yeastract]; PMID 21931558, 18627600, 24170807
- YBP1: array technology/partial DNA sequence identification by hybridization,experimental interaction detection [Yeastract]; PMID 21931558, 18627600, 24170807
- GEA2: array technology/partial DNA sequence identification by hybridization,chromatin immunoprecipitation array,experimental interaction detection [Yeastract]; PMID 21931558, 15343339, 18627600, 24170807
- BRO1: array technology/partial DNA sequence identification by hybridization,experimental interaction detection [Yeastract]; PMID 21931558, 15575969, 18627600, 24170807
- ABP1: array technology/partial DNA sequence identification by hybridization,experimental interaction detection [Yeastract]; PMID 21931558, 18627600, 24170807
- YPT32: array technology/partial DNA sequence identification by hybridization,experimental interaction detection [Yeastract]; PMID 21931558, 18627600, 24170807
- RPL36B: array technology/partial DNA sequence identification by hybridization,experimental interaction detection [Yeastract]; PMID 21931558, 18627600, 24170807
- NOP14: array technology/partial DNA sequence identification by hybridization,chromatin immunoprecipitation array,experimental interaction detection [Yeastract]; PMID 21931558, 18627600, 24170807, 16709784
- PDR16: array technology/partial DNA sequence identification by hybridization,experimental interaction detection [Yeastract]; PMID 21931558, 18627600, 24170807
- STU1: array technology/partial DNA sequence identification by hybridization,experimental interaction detection [Yeastract]; PMID 21931558, 15575969, 18627600, 24170807
- RIB3: array technology/partial DNA sequence identification by hybridization,experimental interaction detection [Yeastract]; PMID 21931558, 18627600, 24170807
- TYR1: array technology/partial DNA sequence identification by hybridization,experimental interaction detection [Yeastract]; PMID 21931558, 20385592, 18627600, 24170807
- SEC72: array technology/partial DNA sequence identification by hybridization,experimental interaction detection [Yeastract]; PMID 21931558, 18627600, 24170807
- PIN4: array technology/partial DNA sequence identification by hybridization,experimental interaction detection [Yeastract]; PMID 21931558, 18627600, 24170807
- ASN1: array technology/partial DNA sequence identification by hybridization,experimental interaction detection [Yeastract]; PMID 21931558, 18627600, 24170807
- GGA2: array technology/partial DNA sequence identification by hybridization,experimental interaction detection [Yeastract]; PMID 21931558, 18627600, 24170807
- ADE12: array technology/partial DNA sequence identification by hybridization,experimental interaction detection [Yeastract]; PMID 21931558, 18627600, 24170807
- SAC1: array technology/partial DNA sequence identification by hybridization,experimental interaction detection [Yeastract]; PMID 21931558, 18627600, 24170807
- NOC2 (mRNA-binding ribosome synthesis protein NOC2): array technology/partial DNA sequence identification by hybridization,experimental interaction detection [Yeastract]; PMID 21931558, 15575969, 18627600, 24170807
- ATP7: array technology/partial DNA sequence identification by hybridization,chromatin immunoprecipitation array,experimental interaction detection [Yeastract]; PMID 21931558, 15343339, 18627600, 24170807
- HSP82: array technology/partial DNA sequence identification by hybridization,experimental interaction detection [Yeastract]; PMID 21931558, 18627600, 24170807
- UTP10: experimental interaction detection [Yeastract]; PMID 21931558, 24170807
- DNM1: array technology/partial DNA sequence identification by hybridization,experimental interaction detection [Yeastract]; PMID 21931558, 18627600, 24170807
- STE24: array technology/partial DNA sequence identification by hybridization,experimental interaction detection [Yeastract]; PMID 21931558, 18627600, 24170807
- LAP3: array technology/partial DNA sequence identification by hybridization,experimental interaction detection [Yeastract]; PMID 21931558, 18627600, 24170807
- MET14: array technology/partial DNA sequence identification by hybridization,experimental interaction detection [Yeastract]; PMID 21931558, 15575969, 24170807
- MVP1: array technology/partial DNA sequence identification by hybridization,experimental interaction detection [Yeastract]; PMID 21931558, 15575969, 18627600, 24170807
- RPL30: array technology/partial DNA sequence identification by hybridization,experimental interaction detection [Yeastract]; PMID 21931558, 18627600, 24170807
- PSP2: array technology/partial DNA sequence identification by hybridization,experimental interaction detection [Yeastract]; PMID 21931558, 18627600, 24170807
- ERG11: array technology/partial DNA sequence identification by hybridization,experimental interaction detection [Yeastract]; PMID 21931558, 20385592, 18627600, 24170807
- YPT7: array technology/partial DNA sequence identification by hybridization,experimental interaction detection [Yeastract]; PMID 21931558, 18627600, 24170807
- VPS15: array technology/partial DNA sequence identification by hybridization,experimental interaction detection [Yeastract]; PMID 21931558, 18627600, 24170807
- APL2: array technology/partial DNA sequence identification by hybridization,experimental interaction detection [Yeastract]; PMID 21931558, 18627600, 24170807
- SAR1: array technology/partial DNA sequence identification by hybridization,experimental interaction detection [Yeastract]; PMID 21931558, 18627600, 24170807
- RRP14: array technology/partial DNA sequence identification by hybridization,experimental interaction detection [Yeastract]; PMID 21931558, 18627600, 24170807
- HXT3: array technology/partial DNA sequence identification by hybridization,experimental interaction detection [Yeastract]; PMID 21931558, 15575969, 18627600, 24170807
- ERP1: array technology/partial DNA sequence identification by hybridization,experimental interaction detection [Yeastract]; PMID 21931558, 18627600, 24170807
- YGR266W: array technology/partial DNA sequence identification by hybridization,experimental interaction detection [Yeastract]; PMID 21931558, 18627600, 24170807
- EMP47: array technology/partial DNA sequence identification by hybridization,experimental interaction detection [Yeastract]; PMID 21931558, 18627600, 24170807
- SLM1: array technology/partial DNA sequence identification by hybridization,experimental interaction detection [Yeastract]; PMID 21931558, 18627600, 24170807
- ELO1: array technology/partial DNA sequence identification by hybridization,experimental interaction detection [Yeastract]; PMID 21931558, 18627600, 24170807
- CPT1: array technology/partial DNA sequence identification by hybridization,experimental interaction detection [Yeastract]; PMID 21931558, 18627600, 24170807
- YHR020W: array technology/partial DNA sequence identification by hybridization,experimental interaction detection [Yeastract]; PMID 21931558, 18627600, 24170807
- UFO1: array technology/partial DNA sequence identification by hybridization,tag visualisation by luciferase assay [Yeastract]; PMID 18627600, 21365285, 24170807
- NOC4: array technology/partial DNA sequence identification by hybridization,experimental interaction detection [Yeastract]; PMID 21931558, 15575969, 18627600, 24170807
- ACC1: array technology/partial DNA sequence identification by hybridization,experimental interaction detection [Yeastract]; PMID 21931558, 18627600, 24170807
- TEL1: array technology/partial DNA sequence identification by hybridization,experimental interaction detection [Yeastract]; PMID 21931558, 18627600, 24170807
- VAC14: array technology/partial DNA sequence identification by hybridization,experimental interaction detection [Yeastract]; PMID 21931558, 18627600, 24170807
- RSC4 (Rsc4p): array technology/partial DNA sequence identification by hybridization,experimental interaction detection [Yeastract]; PMID 21931558, 18627600, 24170807
- CHS5: array technology/partial DNA sequence identification by hybridization,experimental interaction detection [Yeastract]; PMID 21931558, 18627600, 24170807
- YHM2: experimental interaction detection [Yeastract]; PMID 21931558, 24170807
- SEC16: array technology/partial DNA sequence identification by hybridization,experimental interaction detection [Yeastract]; PMID 21931558, 18627600, 24170807
- GAL1: array technology/partial DNA sequence identification by hybridization,quantitative reverse transcription pcr [Yeastract]; PMID 18627600, 24170807, 25629410
- CDC48: array technology/partial DNA sequence identification by hybridization,western blot [Yeastract]; PMID 24170807, 20038635, 18627600, 20385592
- TSA1: array technology/partial DNA sequence identification by hybridization,experimental interaction detection [Yeastract]; PMID 21931558, 18627600, 24170807
- EPT1: array technology/partial DNA sequence identification by hybridization,experimental interaction detection [Yeastract]; PMID 21931558, 18627600, 24170807
- ARA1 (D-arabinose 1-dehydrogenase (NAD(P)(+)) ARA1): array technology/partial DNA sequence identification by hybridization,experimental interaction detection [Yeastract]; PMID 21931558, 20385592, 18627600, 24170807
- GET2: array technology/partial DNA sequence identification by hybridization,experimental interaction detection [Yeastract]; PMID 21931558, 18627600, 24170807
- RPL36A: array technology/partial DNA sequence identification by hybridization,experimental interaction detection [Yeastract]; PMID 21931558, 18627600, 24170807
- UTP21 (rRNA-processing protein UTP21): array technology/partial DNA sequence identification by hybridization,experimental interaction detection [Yeastract]; PMID 21931558, 18627600, 24170807
- FLR1: array technology/partial DNA sequence identification by hybridization,tag visualisation by enzyme assay [Yeastract]; PMID 18627600, 18086556, 24170807
- CNE1: array technology/partial DNA sequence identification by hybridization,experimental interaction detection [Yeastract]; PMID 21931558, 18627600, 24170807
- NUP120 (Nup120p): array technology/partial DNA sequence identification by hybridization,experimental interaction detection [Yeastract]; PMID 21931558, 18627600, 24170807
- BRX1: array technology/partial DNA sequence identification by hybridization,experimental interaction detection [Yeastract]; PMID 21931558, 18627600, 24170807
- ASC1: array technology/partial DNA sequence identification by hybridization,experimental interaction detection [Yeastract]; PMID 21931558, 18627600, 24170807
- ALG12: array technology/partial DNA sequence identification by hybridization,experimental interaction detection [Yeastract]; PMID 21931558, 18627600, 24170807
- HYR1: array technology/partial DNA sequence identification by hybridization,experimental interaction detection [Yeastract]; PMID 21931558, 18627600, 24170807
- RPL15B: array technology/partial DNA sequence identification by hybridization,experimental interaction detection [Yeastract]; PMID 21931558, 18627600, 24170807
- DSK2: array technology/partial DNA sequence identification by hybridization,chromatin immunoprecipitation array,experimental interaction detection [Yeastract]; PMID 15343339, 20385592, 18627600, 24170807, 21931558
- FAS2: array technology/partial DNA sequence identification by hybridization,experimental interaction detection [Yeastract]; PMID 21931558, 18627600, 24170807
- ZPS1: array technology/partial DNA sequence identification by hybridization,experimental interaction detection [Yeastract]; PMID 21931558, 15575969, 18627600, 24170807
- VTC3: array technology/partial DNA sequence identification by hybridization,experimental interaction detection [Yeastract]; PMID 21931558, 20385592, 18627600, 24170807
- UBX3: array technology/partial DNA sequence identification by hybridization,experimental interaction detection [Yeastract]; PMID 21931558, 18627600, 24170807
- MAE1: array technology/partial DNA sequence identification by hybridization,experimental interaction detection [Yeastract]; PMID 21931558, 15575969, 18627600, 24170807

Transcription factor: RPN4 (stress-regulated transcription factor RPN4)
